Relations of Homo sapiens TDRD7 in MSigDB transcription factor motif sets, through Pathway Commons

TDRD7 has its expression controlled by PITX2; RFX1; ZNF384.